Gene set: GOMF_TRNA_BINDING
Species: Homo sapiens
Database: MSigDB 2026.2.Hs, GO molecular function
Description: tRNA binding
Exact source: GO:0000049

Members (63):
- SSB (small RNA binding exonuclease protection factor La)
- TRMT10B (tRNA methyltransferase 10B)
- IGHMBP2 (immunoglobulin mu DNA binding protein 2)
- SLFN13 (schlafen family member 13)
- KARS1 (lysyl-tRNA synthetase 1)
- SARS2 (seryl-tRNA synthetase 2, mitochondrial)
- YRDC (yrdC N6-threonylcarbamoyltransferase domain containing)
- EEF1A1 (eukaryotic translation elongation factor 1 alpha 1)
- MTRES1 (mitochondrial transcription rescue factor 1)
- SLFN11 (schlafen family member 11)
- MTRFR (mitochondrial translation release factor in rescue)
- EEFSEC (eukaryotic elongation factor, selenocysteine-tRNA specific)
- AIMP1 (aminoacyl tRNA synthetase complex interacting multifunctional protein 1)
- METTL1 (methyltransferase 1, tRNA methylguanosine)
- EIF5B (eukaryotic translation initiation factor 5B)
- CTU1 (cytosolic thiouridylase subunit 1)
- FARSA (phenylalanyl-tRNA synthetase subunit alpha)
- ELP5 (elongator acetyltransferase complex subunit 5)
- ELP1 (elongator acetyltransferase complex subunit 1)
- IFIT5 (interferon induced protein with tetratricopeptide repeats 5)
- TRMT10A (tRNA methyltransferase 10A)
- DALRD3 (DALR anticodon binding domain containing 3)
- TRMT9B (tRNA methyltransferase 9B (putative))
- CTU2 (cytosolic thiouridylase subunit 2)
- EIF2AK4 (eukaryotic translation initiation factor 2 alpha kinase 4)
- FARS2 (phenylalanyl-tRNA synthetase 2, mitochondrial)
- DARS2 (aspartyl-tRNA synthetase 2, mitochondrial)
- ALKBH1 (alkB homolog 1, histone H2A dioxygenase)
- PUS1 (pseudouridine synthase 1)
- XPOT (exportin for tRNA)
- AARS1 (alanyl-tRNA synthetase 1)
- TYW5 (tRNA-yW synthesizing protein 5)
- YARS1 (tyrosyl-tRNA synthetase 1)
- EIF2S3B (eukaryotic translation initiation factor 2 subunit gamma B)
- IARS1 (isoleucyl-tRNA synthetase 1)
- PTCD1 (pentatricopeptide repeat domain 1)
- ADAT3 (adenosine deaminase tRNA specific 3)
- NSUN6 (NOP2/Sun RNA methyltransferase 6)
- NEMF (nuclear export mediator factor)
- HSD17B10 (hydroxysteroid 17-beta dehydrogenase 10)
- RPUSD4 (RNA pseudouridine synthase D4)
- SEPSECS (Sep (O-phosphoserine) tRNA:Sec (selenocysteine) tRNA synthase)
- EARS2 (glutamyl-tRNA synthetase 2, mitochondrial)
- GTSF1 (gametocyte specific factor 1)
- GTPBP1 (GTP binding protein 1)
- TERT (telomerase reverse transcriptase)
- EIF2A (eukaryotic translation initiation factor 2A)
- CARS1 (cysteinyl-tRNA synthetase 1)
- IARS2 (isoleucyl-tRNA synthetase 2, mitochondrial)
- XPO5 (exportin 5)
- TRNAU1AP (tRNA selenocysteine 1 associated protein 1)
- RARS1 (arginyl-tRNA synthetase 1)
- MRPS27 (mitochondrial ribosomal protein S27)
- WDR6 (WD repeat domain 6)
- DUS2 (dihydrouridine synthase 2)
- ALKBH8 (alkB homolog 8, tRNA methyltransferase)
- SARS1 (seryl-tRNA synthetase 1)
- THG1L (tRNA-histidine guanylyltransferase 1 like)
- EIF2S3 (eukaryotic translation initiation factor 2 subunit gamma)
- TRMT10C (tRNA methyltransferase 10C, mitochondrial RNase P subunit)
- PSTK (phosphoseryl-tRNA kinase)
- TRNT1 (tRNA nucleotidyl transferase 1)
- YARS2 (tyrosyl-tRNA synthetase 2)
